# MSX1 (msh homeobox 1)

Organism: Homo sapiens
Source: ChEA3 tissue library, prostate
Content: genes co-expressed with the factor in samples of this tissue

Co-expressed genes (300):
RP11-325O24.5, PARD6B, DPPA4, SPG7, RAD54L2, CD47, STAG2, LRTM1, BTBD9, AL137164.1, SINHCAFP3, OVCH1, NPM1P40, PSG2, GS1-165B14.2, LRAT, RP4-569D19.5, SOX11, PCDHGA10, PCDH9, FAM185BP, RAB12, GPM6A, CELF4, RPS3AP46,
NABP1, FAM184B, KCNJ3, KCNJ15, LCMT2, MTND5P26, ZC3H8, AC004386.4, SCUBE1, SLITRK4, MTHFD2P1, GPR22, TNFSF13B, BNIP3P40, SHOX, NCALD, GDPGP1, RP11-38O23.4, CCBE1, PPARA, PDGFA, NEUROD2, MINAR2, NIP7P3, ZNG1C,
AC069063.2, ABC7-42418200C9.1, BNIP3P24, ELAVL3, RP5-1173P7.1, GCM1, YIPF4, TTC28, HEPACAM, MTND2P2, EFR3B, BICC1, CEBPZOS, MTCYBP32, DPY19L2P4, NPM1P33, FAM9C, RNF150, MARVELD2, CLIP1, NEUROD1, KLLN, GMFB, BTBD7P1, ABL2,
HNRNPA1P54, RP11-576C2.1, RP11-963H4.2, UBE2W, RPSAP48, GREM1, RP13-210D15.8, FGF8, USP8, CTD-2062F14.2, MLLT3, RRP15, GPR85, LRRC69, SLC22A9, STRIP2, FAABTP, TAS2R64P, LMOD3, BNIP3P39, PAQR8, AGBL3, SULT1A1, CNOT6L, AC002429.5,
RIPOR2, RP11-157L3.11, LAMTOR3P2, PLEKHA3, MEP1B, LILRB1, RP11-225N10.3, HMGN1P14, NDUFB5P2, RP1-27C22.1, ZNF26, EMX2, CHST5, TNPO1, FOXP1, AP000350.6, HYCC1, OR1L4, PHACTR1, TAS2R18P, FBXL13, SP100, RP11-950K24.2, LRRN3, KCTD4,
BNIP3P8, LRRC19, FAM76A, SLC13A5, MTND6P32, TPH1, MTND5P32, CADM1, LDHAL6EP, NEGR1, KCNJ2, RP5-1049N15.2, PLCE1, PPM1N, PDE11A, ZNF419, OXA1L, KIN, AC007000.10, ADAMTS18, MTND4P32, CTD-2026D20.3, KCNJ13, RNF168, RP11-142C4.5,
MTND1P32, ME2, CELF5, S1PR2, RP11-44M6.3, GON4L, GOLM2, CNNM2, RNF24, C17orf78, ZNF397, RO60, DNASE1, BTN3A2, BMPR1B, MAFF, CTB-179I1.1, INTS6, ATAD3C, DOCK7, LRRC37A, RP11-474L11.5, MARCHF1, RP11-113I24.1, RP11-533K9.3,
PRRG3, FLVCR1, FMR1, FBXL18, RNASEH2B, KB-1562D12.3, WIPF2, PGBD4, LECT2, MFSD8, RPS6KA6, RP11-226E21.4, CTD-2037K23.1, LRP2BP, MORC2, ZNF90P1, RP11-1394O16.1, BCDIN3D, ZNF302, RP11-93O17.2, DEUP1, SKIL, MTCYBP23, SERPINA10, ZNF688,
SLC25A48, IFNW1, SLITRK5, DNAJB14, HS3ST3B1, GCG, TVP23CP1, CPEB1, ZDHHC21, CHMP1B2P, RP11-815J4.6, NEDD9, NUDT19P5, TAS2R30, RP11-925D8.3, GPR18, RP11-43P5.1, FAM9B, NIFKP4, PCSK1, CFL1P1, MOG, ZNF66, RP11-277I20.2, CTC-493P15.2,
VDAC1P8, ZNF121, CPSF6, TMEM161B, FGF18, BEND6, LHFPL5, CTB-20D2.1, SPATA17, MAB21L2, BAG4, SRSF6, ZNF529, EFCAB13, MED28, OMG, CPEB3, DAW1, HSPA4, RP11-504P24.3, CPN2, GNRHR, SLC25A37, PBOV1, PIGFP2,
SUGT1P3, KCNMB3, SLC25A36, CC2D2B, TIGD1, C1QTNF9, XKR6, PTGIR, TIMM23B, RASGRP1, HLA-DQA1, PARP8, TRIM13, SLC25A53, AC092881.1, AP000769.1, DMRTA1, NDUFV3, MARK2P4, DELEC1, ZNF286B, SSTR2, AC022819.1, RP11-33B1.1, RP11-271K11.5,
RP11-705C15.2, TIAL1, SUZ12P1, RP11-15E18.5, CXCL14, RP11-453N18.1, RP11-553D4.2, RP1-34L19.1, BBIP1, CFAP91, EFNA5, ANKDD1B, HYCC2, SHQ1, DCUN1D3, CD180, BMS1P1, SEPTIN7P6, RAB40A, LRRC9, GLYAT, SHOC1, BNIP3P25, AC010980.2, VPS50
